GO term: epidermal growth factor receptor ligand maturation
Species: Macaca mulatta
Database: Gene Ontology annotations
Description: Any process leading to the attainment of the full functional capacity of a ligand for an epidermal growth factor receptor. The ligand is functional when it can bind to and activate an epidermal growth factor receptor.
Identifier: GO:0038004
Synonyms: EGFR ligand maturation
Parent terms: is a peptide hormone processing
Aspect: biological process
Evidence codes: IEA electronic annotation

Genes annotated directly (2):
- ADAM10 (ADAM metallopeptidase domain 10): involved in, IEA
- MEP1A (meprin A subunit alpha): involved in, IEA
